Organism: Schizosaccharomyces pombe
Source: Gene Ontology annotations
Aspect: molecular function
Evidence codes: IBA biological aspect of ancestor; IEA electronic annotation; IMP mutant phenotype; ISS sequence or structural similarity

Genes annotated directly (1):
- alg3 (dolichol-P-Man-dependent alpha(1-3) mannosyltransferase Alg3): enables, IMP (part of dolichol-linked oligosaccharide biosynthetic process) PMID:20854854; IEA; ISS; IBA

GO term: dol-P-Man:Man(5)GlcNAc(2)-PP-Dol alpha-1,3-mannosyltransferase activity
Catalysis of the reaction: an alpha-D-Man-(1->2)-alpha-D-Man-(1->2)-alpha-D-Man-(1->3)-[alpha-D-Man-(1->6)]-beta-D-Man-(1->4)-beta-D-GlcNAc-(1->4)-alpha-D-GlcNAc-diphospho-di-trans,poly-cis-dolichol + a di-trans,poly-cis-dolichyl beta-D-mannosyl phosphate = an alpha-D-Man-(1->2)-alpha-D-Man-(1->2)-alpha-D-Man-(1->3)-[alpha-D-Man-(1->3)-alpha-D-Man-(1->6)]-beta-D-Man-(1->4)-beta-D-GlcNAc-(1->4)-alpha-D-GlcNAc-diphospho-di-trans,poly-cis-dolichol + a di-trans,poly-cis-dolichyl phosphate + H+.
Identifier: GO:0052925
Parent terms: is a alpha-1,3-mannosyltransferase activity; is a GlcNAc(2)-PP-Dol mannosyltransferase activity
